GO term: distal axon
Species: Mus musculus
Database: Gene Ontology annotations
Description: That part of an axon close to and including the growth cone or the axon terminus.
Identifier: GO:0150034
Synonyms: distal part of axon; distal part of the axon
Parent terms: is a cellular anatomical structure; part of axon
Child terms with annotated genes: growth cone (242); axon terminus (219)
Aspect: cellular component
Further genes annotated only to more specific terms: 429
Evidence codes: IDA direct assay; IEA electronic annotation; ISO sequence orthology; NAS non-traceable author statement

Genes annotated directly (4):
- Atp5mc1 (ATP synthase membrane subunit c locus 1): located in, ISO
- Brsk1 (BR serine/threonine kinase 1): located in, ISO; IEA
- Brsk2 (BR serine/threonine kinase 2): located in, ISO
- Kif5c (kinesin family member 5C): located in, IDA (part of hippocampal neuron) PMID:24286867

Genes annotated directly: located in, IEA (6):
- Calml3 (calmodulin-like 3)
- Calm3 (calmodulin 3)
- Git1 (GIT ArfGAP 1)
- Git2 (GIT ArfGAP 2)
- Calm1 (calmodulin 1)
- Calm2 (calmodulin 2)

Shown not to apply (1):
- Map1a (microtubule-associated protein 1 A): located in, NAS PMID:25788676
